Organism: Homo sapiens
Source: miEAA, TransmiR Transcription factors precursor

microRNAs (38):
hsa-mir-10393, hsa-mir-107, hsa-mir-1248, hsa-mir-1271, hsa-mir-191, hsa-mir-3064, hsa-mir-3143, hsa-mir-3150a, hsa-mir-3153, hsa-mir-3190, hsa-mir-3191, hsa-mir-3193, hsa-mir-3198-2, hsa-mir-320a, hsa-mir-3652, hsa-mir-3680-2, hsa-mir-425, hsa-mir-4522, hsa-mir-4639, hsa-mir-4666a, hsa-mir-4751, hsa-mir-5047, hsa-mir-5087, hsa-mir-5188, hsa-mir-554,
hsa-mir-555, hsa-mir-581, hsa-mir-6077, hsa-mir-612, hsa-mir-616, hsa-mir-636, hsa-mir-6514, hsa-mir-6775, hsa-mir-6805, hsa-mir-6841, hsa-mir-6848, hsa-mir-7111, hsa-mir-9-1

microRNA set: DCP1A
